Organism: Homo sapiens
Source: Enrichr library ARCHS4 TFs Coexp
Set type: genes whose expression correlates most with the named gene across public RNA-seq samples
Resource: http://amp.pharm.mssm.edu/archs4

Genes (299):
REXO1, SUPT6H, PHB1P20, C21orf140, GOLGA6L7, KIF18A, NPM1P27, PPM1G, CDC37, CCDC54, ANKRD13C-DT, AC007318.5, RP11-24M17.5, RP11-134K13.2, GOLGA8F, FNDC8, CTB-134H23.2, GARIN4, RPS6KA4, FBXW5, CTD-2313D3.1, HNRNPA1P28, RP5-860F19.8, TMEM191C, GARIN1B,
HOMER2P2, FBRS, CSNK1G2, ATG4A, NPM1P38, RP11-334A14.2, SLC4A2, ELOA2, PLK1, HNRNPL, PRKAR1AP1, PSMD3, CIMAP1D, RP11-486O13.5, AL121578.7, CH507-42P11.2, UBE2U, CCDC188, PELP1, TSSK3, SERBP1P5, SLC6A10P, TBATA, TRIM17, GOLGA6L10,
HYOU1, VARS1, SPATA31D5P, CTD-2017C7.3, GTF2IP12, TNP1, ANKRD53, SCAF1, CDK11B, SPATA31C1, RP11-566K19.5, SLCO6A1, EVX2, U2AF2, FAM187B, TNP2, NOC2L, TMEM63B, QTRT2, PTBP1, PTMAP5, PPP6R1, TMEM191B, LRRC74A, RP11-483E23.2,
TSSK6, RP11-404K5.2, RP11-578F21.4, HNRNPUL2-BSCL2, MTND5P9, HSPE1P7, AC130709.1, ADAM6, RP11-166B2.1, LMNB2, ODF1, SDF4, DRICH1, AC079248.1, TCP11, TBC1D3P1, PRM3, HNRNPH1P3, EIF3G, RNF151, SPINDOC, STPG3, CCDC196, DNAJC4, RP11-613H2.1,
LELP1, YBX1P1, DYRK3, SPATA32, TSLIG2, ERF, GTF2IP20, SPATA31F2P, IPO7P2, GOLGA6L2, SF1, RP11-100G15.12, RP11-384K6.6, SPPL2C, SRRM5, SPIRE1, CFAP144P1, ACTRT2, PES1, CLPB, GOLGA6D, RP11-294C11.11, RP11-266L9.3, RP11-457D20.2, SPATA31A1,
AC138969.4, NUP62, LMNTD2, MS4A14, SF3A3P1, CCDC63, DCAF1, ZNF646, LIMK1, ZNF513, NRF1, UBL4B, FOXI2, C16orf82, CAAP1, KIF2B, AC005077.14, GOLGA2P6, POLR1A, RP11-173G21.1, HNRNPA1P11, SPATA31E1, HNRNPA1P67, GOLGA6L17P, GARIN6,
TMEM191A, RP11-402G3.5, RP13-254B10.1, ZBTB47, TEX44, KHSRP, ARHGDIA, RANGAP1, EEF2, AP1S1, TMCO5B, CENPB, HNRNPA1P57, RP11-104H15.12, TEX2, PRRC2A, SLFNL1, ACIN1, YBX1, ENTR1, SPEM1, CALR3, PPP1R2C, ARF3, NPM1P32,
GOLGA6L6, PCSK4, AP2A1, PGK2, MRPL50P2, C11orf42, PPP1R9B, AC008155.1, AC005014.5, C22orf46P, RNF40, HLA-F, CARM1, GARIN3, ACTL7A, HSP90AB2P, CST13P, ZSWIM9, GOLGA6C, ZDHHC19, HNRNPDP1, ACSBG2, HNRNPLP2, SIRT7, RP11-798K23.3,
IPO7P1, TRIM42, CCDC9, OXCT2P1, ARPIN, FAM241B, GOLGA6L22, RP11-248E9.7, RP11-350E12.5, PPP4C, SENP3, BPIFA3, CSNK2A3, KRTAP4-16, GOLGA6L5P, TTLL8, ZMYND15, CRISP2, RP11-419L20.2, RP11-91K8.4, GOLGA6L3P, SPATA31D4, PRM2, TRIM28, TBC1D3B,
TBC1D28, NACC1, RACGAP1, UBQLN3, EXOSC3P1, C10orf62, H1-9P, RP11-1379J22.7, SSRP1, SPATC1, SOX30, SMKR1, PRKCSH, TBC1D3G, C20orf141, NOM1, PRR30, DDX31, SPATA31C2, MROH5, CBY2, TSSK2, RP11-546B8.3, SORBS3, CHMP4BP1,
HOMER2P1, H1-7, CCDC185, SF3A1, U51561.1, VN1R32P, FSCB, HNRNPUL1, TSKS, EIF4G1, OR51I1, DNAJB8, SPATA3, RP1-21O18.3, TXNDC2, TSSK1B, GARIN5B, PHF1, STX18, RP11-114H24.2, RP3-437C15.1, FAM238B, ACTL7B, SPEM2, E2F1,
GIGYF2, RP11-249L12.1, CDK11A, SPACA4, CDK2AP2P2, OR2H1, VDAC2P1, RP11-98J23.1, AC016292.3, TTC7A, C3orf22, GOLGA6B, VEZF1, SMCP, LDB1, ARRB1, ODF2, FKBP4, PRPF19, SPATA31F1, RPL23P4, HSPE1P11, TAOK2, DUSP21

Gene set: GTF2F1 human tf ARCHS4 coexpression
